GO term: positive regulation of exit from mitosis
Species: Drosophila melanogaster
Database: Gene Ontology annotations
Description: Any process that activates or increases the rate of progression from anaphase/telophase (high mitotic CDK activity) to G1 (low mitotic CDK activity).
Identifier: GO:0031536
Synonyms: up regulation of exit from mitosis; up-regulation of exit from mitosis; upregulation of exit from mitosis
Parent terms: is a regulation of exit from mitosis; is a positive regulation of mitotic cell cycle phase transition
Regulates: positively regulates exit from mitosis
Aspect: biological process
Evidence codes: IMP mutant phenotype

Genes annotated directly (2):
- bru1 (bruno 1): involved in, IMP PMID:16399084
- fzr (fizzy-related): involved in, IMP PMID:16098963; IMP PMID:16854973
